# histone H4K12 deacetylase activity, hydrolytic mechanism

Organism: Mus musculus
Source: Gene Ontology annotations
Aspect: molecular function
Evidence codes: IEA electronic annotation; ISO sequence orthology

Catalysis of the reaction: histone H4 N6-acetyl-L-lysine (position 12) + H2O = histone H4 L-lysine (position 12) + acetate. This reaction represents the removal of an acetyl group from lysine at position 12 of the histone H4 protein.

Genes annotated directly (1):
- Sirt1 (sirtuin 1): enables, IEA; ISO

Identifier: GO:0140937
Synonyms: histone deacetylase activity (H4-K12 specific); histone H4-K12 deacetylase activity
Parent terms: is a histone H4K deacetylase activity; is a histone deacetylase activity, hydrolytic mechanism
